# Retinal Artery Occlusion

Organism: Homo sapiens
Source: Harmonizome dataset HuGE Navigator Gene-Phenotype Associations
Set type: phenotype
Association: gene-phenotype associations by automated GWAS curation
Measurement: genetic association by text-mining

Genes (12):
AGTR1, MTHFR, NOS3, AGT, F8, IL10, F5, F2, ITGB3, ACE, SERPINE1, IL6
